Organism: Homo sapiens
Source: miEAA, GO Annotations indirect mature

microRNAs (103):
hsa-miR-5011-5p, hsa-miR-497-3p, hsa-miR-367-5p, hsa-miR-4330, hsa-miR-571, hsa-miR-512-3p, hsa-miR-3153, hsa-miR-98-5p, hsa-miR-223-5p, hsa-miR-93-5p, hsa-miR-223-3p, hsa-miR-6733-5p, hsa-miR-607, hsa-miR-526b-3p, hsa-miR-577, hsa-miR-105-5p, hsa-miR-335-5p, hsa-miR-30d-3p, hsa-miR-208b-5p, hsa-miR-4276, hsa-miR-1468-3p, hsa-miR-548x-5p, hsa-miR-33a-5p, hsa-miR-556-5p, hsa-miR-620,
hsa-miR-6507-3p, hsa-miR-320a-3p, hsa-miR-548aj-5p, hsa-miR-578, hsa-miR-19a-3p, hsa-miR-8485, hsa-miR-152-3p, hsa-miR-1245b-3p, hsa-miR-649, hsa-miR-4683, hsa-miR-30a-3p, hsa-miR-548aw, hsa-miR-1270, hsa-miR-148b-3p, hsa-miR-431-5p, hsa-miR-519d-3p, hsa-miR-5195-5p, hsa-miR-526b-5p, hsa-miR-26a-5p, hsa-miR-486-5p, hsa-miR-142-3p, hsa-miR-20b-5p, hsa-let-7a-5p, hsa-miR-107, hsa-miR-34a-5p,
hsa-miR-7853-5p, hsa-miR-27b-5p, hsa-miR-6739-5p, hsa-miR-122-5p, hsa-miR-19b-3p, hsa-miR-1-3p, hsa-miR-4639-5p, hsa-miR-1181, hsa-miR-4668-5p, hsa-miR-190a-3p, hsa-miR-30e-3p, hsa-miR-26b-5p, hsa-miR-218-5p, hsa-let-7f-5p, hsa-miR-365a-3p, hsa-miR-548f-5p, hsa-miR-27a-5p, hsa-miR-203a-3p, hsa-miR-6821-5p, hsa-miR-1303, hsa-miR-148a-3p, hsa-miR-3671, hsa-miR-511-3p, hsa-miR-548g-5p, hsa-let-7c-3p,
hsa-miR-146b-5p, hsa-miR-1229-3p, hsa-miR-106a-5p, hsa-miR-17-5p, hsa-miR-561-3p, hsa-miR-20a-5p, hsa-miR-208a-5p, hsa-miR-136-5p, hsa-miR-4480, hsa-miR-124-3p, hsa-miR-9-5p, hsa-miR-512-5p, hsa-miR-6882-3p, hsa-miR-335-3p, hsa-miR-155-5p, hsa-miR-106b-5p, hsa-miR-100-5p, hsa-miR-125a-3p, hsa-miR-3682-5p, hsa-miR-146a-5p, hsa-miR-4517, hsa-let-7c-5p, hsa-miR-451a, hsa-miR-4531, hsa-miR-1264,
hsa-miR-149-5p, hsa-miR-1277-5p, hsa-miR-22-3p

microRNA set: T follicular helper cell differentiation (GO:0061470)
